Organism: Drosophila melanogaster
Source: Alliance of Genome Resources disease annotations
Evidence codes: IEA electronic annotation

Associated genes (1):
- Rsph4a (Radial spoke head protein 4a): implicated via orthology, IEA based on RSPH4A (Hsa)

Disease: primary ciliary dyskinesia 11
A primary ciliary dyskinesia that is characterized by reduced exercise tolerance, chronic wet cough, recurrent respiratory infections, bronchiectasis, nasal symptoms, ear obstruction with consequent hearing problems, low weight, and short stature, and has material basis in homozygous or compound heterozygous mutation in the RSPH4A gene on chromosome 6q22.
Identifier: DOID:0110602
Synonyms: CILD11; primary ciliary dyskinesia 11, without situs inversus
Parent terms: is a primary ciliary dyskinesia
